abnormal hippocampus stratum radiatum morphology
Mus musculus, Mouse Genome Informatics, Mammalian Phenotype annotations of single-gene genotypes

any structural anomaly of the layer located immediately above the pyramidal cell layer in CA2 and CA1 and superficial to the stratum lucidum in CA3. Suprapyramidal region in which CA3 to CA3 associational connections and CA3 to CA1 Schaffer collateral connections are located

Identifier: MP:0011151
Parent terms: is a abnormal hippocampus layer morphology
Child terms with annotated genes: thin hippocampus stratum radiatum (1)

Genes whose perturbation gives this phenotype (2):
- Bex3 (brain expressed X-linked 3): Bex3<em1Jjcar>/Bex3<em1Jjcar> PMID:33100228
- Clstn3 (calsyntenin 3): Clstn3<tm1.1Amcr>/Clstn3<tm1.1Amcr> PMID:24094106

Further genes annotated to more specific terms (1):
- Kif3b (kinesin family member 3B)
